Organism: Xenopus laevis
Source: Alliance of Genome Resources disease annotations
Further genes annotated only to more specific terms: 384
Evidence codes: IEA electronic annotation

Associated genes (14):
- ampd1.L (adenosine monophosphate deaminase 1 L homeolog): implicated via orthology, IEA based on AMPD1 (Hsa)
- ampd1.S (adenosine monophosphate deaminase 1 S homeolog): implicated via orthology, IEA based on AMPD1 (Hsa)
- golga2.L (golgin A2 L homeolog): implicated via orthology, IEA based on GOLGA2 (Hsa)
- golga2.S (golgin A2 S homeolog): implicated via orthology, IEA based on GOLGA2 (Hsa)
- lpl.L (lipoprotein lipase L homeolog): implicated via orthology, IEA based on LPL (Hsa)
- lpl.S (lipoprotein lipase S homeolog): implicated via orthology, IEA based on LPL (Hsa)
- mybpc3.L (myosin binding protein C3 L homeolog): implicated via orthology, IEA based on MYBPC3 (Hsa)
- mybpc3.S (myosin binding protein C3 S homeolog): implicated via orthology, IEA based on MYBPC3 (Hsa)
- pnpla2.L (patatin like phospholipase domain containing 2 L homeolog): implicated via orthology, IEA based on PNPLA2 (Hsa)
- pnpla2.S (patatin like phospholipase domain containing 2 S homeolog): implicated via orthology, IEA based on PNPLA2 (Hsa)
- tardbp.L (TAR DNA binding protein L homeolog): implicated via orthology, IEA based on TARDBP (Hsa)
- tardbp.S (TAR DNA binding protein S homeolog): implicated via orthology, IEA based on TARDBP (Hsa)
- tpm2.L (tropomyosin 2 L homeolog): implicated via orthology, IEA based on TPM2 (Hsa)
- tpm2.S (tropomyosin 2 S homeolog): implicated via orthology, IEA based on TPM2 (Hsa)

Disease: myopathy
A muscular disease in which the muscle fibers do not function resulting in muscular weakness.
Identifier: DOID:423
Synonyms: Myopathic Condition; Myopathic Conditions; Myopathies
Parent terms: is a muscle tissue disease
Child terms with annotated genes: X-linked myopathy with excessive autophagy (1); myoglobinuria (4); myofibrillar myopathy (23); King Denborough syndrome (2); congenital myopathy (106); myopathy with extrapyramidal signs (2); neurogenic scapuloperoneal syndrome Kaeser type (4); myositis (78); mitochondrial myopathy (50); muscular atrophy (16); polymyalgia rheumatica (10); Tubular Aggregate Myopathies (4); Reducing Body Myopathies (2); Myopathy with myalgia, increased serum creatine kinase, and with or without episodic rhabdomyolysis (4); myopathy of extraocular muscle (2); muscular dystrophy (153)
